Organism: Saccharomyces cerevisiae
Source: YeastEnrichr library GO Biological Process 2018
Set type: genes annotated to a Gene Ontology biological process

Genes (18):
YPT1, DBP5, TPA1, MRF1, SEC17, NPL3, RPL10, SSB1, DIA2, SEC18, SSB2, SUP35, SUP45, ETT1, CDC48, YEF3, RLI1, TIF35

Gene list: cellular protein complex disassembly (GO:0043624)
